Set: LTV1
Species: Saccharomyces cerevisiae
Database: YeastEnrichr library PPI Hubs BioGRID 2018
Set type: interaction partners of the named gene

Genes (52):
- BUD23 (18S rRNA (guanine1575-N7)-methyltransferase)
- CCR4 (CCR4-NOT core exoribonuclease subunit CCR4)
- CRM1 (exportin CRM1)
- DHH1 (DExD/H-box ATP-dependent RNA helicase DHH1)
- DIM1 (putative dimethyladenosine transferase)
- ENP1 (snoRNA-binding rRNA-processing protein ENP1)
- GIS2 (mRNA-binding translational activator GIS2)
- GSP1 (Ran GTPase GSP1)
- GTR1 (Rag GTPase GTR1)
- HRR25 (serine/threonine protein kinase HRR25)
- MMS22 (Mms22p)
- NOB1 (rRNA-binding endoribonuclease)
- NUP116 (FG-nucleoporin NUP116)
- PNO1 (Pno1p)
- RDN18-1 (18S ribosomal RNA)
- RIO2 (protein kinase RIO2)
- RLI1 (Fe-S cluster-binding ribosome biosynthesis protein)
- RPP0 (60S ribosomal protein uL10 RPP0)
- RPS0A (40S ribosomal protein uS2 RPS0A)
- RPS11A (40S ribosomal protein uS17 RPS11A)
- RPS11B (40S ribosomal protein uS17 RPS11B)
- RPS13 (40S ribosomal protein uS15 RPS13)
- RPS14A (40S ribosomal protein uS11 RPS14A)
- RPS14B (40S ribosomal protein uS11 RPS14B)
- RPS15 (40S ribosomal protein uS19 RPS15)
- RPS1A (40S ribosomal protein eS1 RPS1A)
- RPS2 (40S ribosomal protein uS5 RPS2)
- RPS20 (40S ribosomal protein uS10 RPS20)
- RPS21A (40S ribosomal protein eS21 RPS21A)
- RPS22A (40S ribosomal protein uS8 RPS22A)
- RPS23A (40S ribosomal protein uS12 RPS23A)
- RPS23B (40S ribosomal protein uS12 RPS23B)
- RPS24A (40S ribosomal protein eS24 RPS24A)
- RPS24B (40S ribosomal protein eS24 RPS24B)
- RPS26A (40S ribosomal protein eS26 RPS26A)
- RPS27A (40S ribosomal protein eS27 RPS27A)
- RPS3 (40S ribosomal protein uS3 RPS3)
- RPS30A (40S ribosomal protein eS30 RPS30A)
- RPS30B (40S ribosomal protein eS30 RPS30B)
- RPS4A (40S ribosomal protein eS4 RPS4A)
- RPS4B (40S ribosomal protein eS4 RPS4B)
- RPS6A (40S ribosomal protein eS6 RPS6A)
- RPS6B (40S ribosomal protein eS6 RPS6B)
- RPS7A (40S ribosomal protein eS7 RPS7A)
- RPS8A (40S ribosomal protein eS8 RPS8A)
- RPS8B (40S ribosomal protein eS8 RPS8B)
- RPS9A (40S ribosomal protein uS4 RPS9A)
- RRP12 (mRNA-binding protein RRP12)
- SPT21 (Spt21p)
- TSR1 (small subunit rRNA maturation protein TSR1)
- VAM6 (Vam6p)
- YAR1 (Yar1p)
